SLCO1C1 (Homo sapiens): relations recorded in MSigDB transcription factor motif sets

SLCO1C1 has its expression controlled by ARNT; CEBPA; GATA1; MAX; MYC; NF1; NR6A1; STAT5A.